G2/MI transition of meiotic cell cycle
Rattus norvegicus, Gene Ontology annotations

The cell cycle process in which a cell progresses from meiotic G2 phase to M phase of meiosis I.

Identifier: GO:0008315
Synonyms: meiotic cell cycle G2/MI phase transition; meiotic G2/MI phase transition; meiotic G2/MI transition
Parent terms: is a meiotic cell cycle phase transition; is a cell cycle G2/M phase transition; is a meiosis I cell cycle process
Aspect: biological process
Evidence codes: IEA electronic annotation; ISO sequence orthology

Genes annotated directly (2):
- Ccnb2 (cyclin B2): acts upstream of or within, ISO
- Ndc80 (NDC80 kinetochore complex component): acts upstream of or within, ISO | involved in, IEA
